visceral heterotaxy 5
Mus musculus, Rat Genome Database disease ontology annotations

A visceral heterotaxy that is characterized by complete right-to-left reversal of the position of the major thoracic and abdominal organs and that has material basis in heterozygous mutation in the NODAL gene on chromosome 10q22.

Identifier: DOID:758
Synonyms: complete transposition; HTX5; laterality sequence; NODAL-RELATED CONDITION; situs inversus; situs inversus totalis
Parent terms: is a visceral heterotaxy; is a autosomal dominant disease
Evidence codes: IMP mutant phenotype; ISO sequence orthology

Genes annotated directly (18):
- Ccdc39 (coiled-coil domain containing 39): ISO from ClinVar PMID:21131972
- Usp11 (ubiquitin specific peptidase 11): ISO from ClinVar
- Cfap61 (cilia and flagella associated protein 61): ISO from ClinVar PMID:25741868
- Zic3 (zinc finger protein of the cerebellum 3): ISO PMID:9354794
- Dnah7b (dynein, axonemal, heavy chain 7B): ISO from ClinVar PMID:25741868
- Nme7 (NME/NM23 family member 7): susceptibility, IMP PMID:20080492
- Rab23 (RAB23, member RAS oncogene family): ISO from ClinVar PMID:25741868
- Nodal (nodal growth differentiation factor): ISO from OMIM; ISO from ClinVar PMID:16199547
- Odad2 (outer dynein arm docking complex subunit 2): ISO from ClinVar PMID:16199547
- Anks6 (ankyrin repeat and sterile alpha motif domain containing 6): ISO from CTD PMID:23793029
- Dnah11 (dynein, axonemal, heavy chain 11): ISO from ClinVar PMID:17576681
- Pkd1l1 (polycystic kidney disease 1 like 1): ISO from ClinVar PMID:25741868 | susceptibility, IMP PMID:20080492
- Taok1 (TAO kinase 1): ISO from ClinVar PMID:25741868
- Nphp3 (nephronophthisis 3 (adolescent)): IMP PMID:18371931
- Acvr2b (activin receptor IIB): ISO from CTD PMID:9916847
- Dnah5 (dynein, axonemal, heavy chain 5): ISO from ClinVar PMID:11062149
- Cfap52 (cilia and flagella associated protein 52): ISO from ClinVar PMID:16199547
- Dnaaf1 (dynein, axonemal assembly factor 1): ISO from ClinVar PMID:16199547
